Organism: Rattus norvegicus
Source: Alliance of Genome Resources disease annotations
Evidence codes: IEA electronic annotation

Associated genes (1):
- Fxr1 (FMR1 autosomal homolog 1): implicated via orthology, IEA based on FXR1 (Hsa)

Disease: congenital myopathy 9B
A congenital myopathy that is neonatal hypotonia followed by mildly delayed walking in childhood, mainly affecting proximal muscles, and that has material basis in homozygous mutation in the FXR1 gene on chromosome 3q28. Biallelic mutation in the FXR1 gene also causes CMYP9A.
Identifier: DOID:0081344
Synonyms: CMYO9B; CMYP9B; Congenital Myopathy 9B, Proximal, with Minicore Lesions; Congenital Proximal Myopathy with Minicore Lesions; MYOPMIL; ongenital proximal myopathy 9B with minicore lesions
Parent terms: is a autosomal recessive disease; is a congenital myopathy
